Relations of Homo sapiens NRGN in MSigDB transcription factor motif sets, through Pathway Commons

NRGN has its expression controlled by AHR; AR; E2F1; EGR1; EGR2; EGR4; ETV4; GATA3; IL10; ITGAL; MAFG; MEIS1; MIF; MYB; MYOD1; NFIL3; NRF1; PAX4; PAX8; PCBP1; PPARA; RFX1; SMAD1; SP1; SREBF1.
NRGN has its expression controlled by STAT1; TCF3; TGIF1; VDR; ZBTB18; ZEB1.